Straight clavicle
Homo sapiens, Human Phenotype Ontology gene annotations

An abnormally straight configuration of the clavicle, a tubular bone which normally is doubly curved .

Identifier: HP:0006587
Synonyms: Straight clavicles; Straight collarbone
Parent terms: is a Abnormal clavicle morphology

Genes with this phenotype in their diseases (8):
- AMER1 (APC membrane recruitment protein 1): osteopathia striata with cranial sclerosis (OMIM:300373)
- DNMT3B (DNA methyltransferase 3 beta): Facioscapulohumeral dystrophy (ORPHA:269, frequent)
- DUX4 (double homeobox 4): Facioscapulohumeral dystrophy (ORPHA:269, frequent)
- DUX4L1 (double homeobox 4 like 1 (pseudogene)): Facioscapulohumeral dystrophy (ORPHA:269, frequent)
- FRG1 (FSHD region gene 1): Facioscapulohumeral dystrophy (ORPHA:269, frequent)
- HOXD13 (homeobox D13): brachydactyly type E1 (OMIM:113300)
- PCNT (pericentrin): microcephalic osteodysplastic primordial dwarfism type II (OMIM:210720, occasional)
- SMCHD1 (structural maintenance of chromosomes flexible hinge domain containing 1): Facioscapulohumeral dystrophy (ORPHA:269, frequent)
